sensory perception of pain
Drosophila melanogaster, Gene Ontology annotations

The series of events required for an organism to receive a painful stimulus, convert it to a molecular signal, and recognize and characterize the signal. A painful stimulus is any physical or chemical event that has the potential to cause tissue damage (actual or perceived) and activates the nociceptive system.

Identifier: GO:0019233
Parent terms: is a sensory perception
Child terms with annotated genes: detection of temperature stimulus involved in sensory perception of pain (10); detection of mechanical stimulus involved in sensory perception of pain (5); detection of chemical stimulus involved in sensory perception of pain (5)
Aspect: biological process
Evidence codes: IBA biological aspect of ancestor; IMP mutant phenotype

Genes annotated directly (2):
- pain (painless): involved in, IMP PMID:12705873
- para (paralytic): involved in, IBA

Further genes annotated to more specific terms (12):
ppk30, ppk19, wwk, stj, Piezo, Ca-alpha1D, ppk, Ncc69, ppk26, TrpA1, subdued, rpk
